GO term: protein insertion into ER membrane by stop-transfer membrane-anchor sequence
Species: Sus scrofa
Database: Gene Ontology annotations
Description: A process of protein insertion into the endoplasmic reticulum (ER) membrane in which stop-transfer membrane-anchor sequences become an ER membrane spanning helix.
Identifier: GO:0045050
Synonyms: protein insertion into endoplasmic reticulum membrane by stop-transfer membrane-anchor sequence; protein insertion into ER membrane, stop-transfer membrane-anchor sequence mediated; protein-endoplasmic reticulum insertion by stop-transfer membrane-anchor sequence; protein-ER insertion by stop-transfer membrane-anchor sequence; stop-transfer membrane-anchor sequence mediated protein insertion into ER membrane
Parent terms: is a protein insertion into ER membrane
Aspect: biological process
Evidence codes: IBA biological aspect of ancestor; IEA electronic annotation; ISS sequence or structural similarity

Genes annotated directly (5):
- EMC1 (ER membrane protein complex subunit 1): involved in, IBA
- EMC10 (ER membrane protein complex subunit 10): involved in, IBA; IEA
- EMC8 (ER membrane protein complex subunit 8): involved in, IBA
- EMC9 (ER membrane protein complex subunit 9): involved in, IBA; IEA
- WNK1 (WNK lysine deficient protein kinase 1): involved in, IEA; ISS

Genes annotated directly: involved in, IEA (5):
- EMC4 (ER membrane protein complex subunit 4)
- EMC3 (ER membrane protein complex subunit 3)
- EMC6 (ER membrane protein complex subunit 6)
- EMC2 (ER membrane protein complex subunit 2)
- MMGT1 (membrane magnesium transporter 1)
